reproductive structure development
Gallus gallus, Gene Ontology annotations

The reproductive developmental process whose specific outcome is the progression of somatic structures that will be used in the process of creating new individuals from one or more parents, from their formation to the mature structures.

Identifier: GO:0048608
Parent terms: is a developmental process involved in reproduction; is a anatomical structure development; part of reproductive system development
Child terms with annotated genes: gonad development (54); genitalia development (7); uterus development (1); oviduct development (1); seminiferous tubule development (2)
Aspect: biological process
Evidence codes: ISS sequence or structural similarity

Genes annotated directly (1):
- TCF21 (transcription factor 21): involved in, ISS

Further genes annotated to more specific terms (59):
A0A8V1A4K2, ADAM20, ADAM20L, ADAM32, ADAM32L1, ADAM32L2, ADGRG1, AMBRA1, AMH, AR, C18orf63, CEBPB, CHD7, CYP19A1, DMRT1, EIF2B2, EIF2B4, EIF2B5, FGF8, FGF9, FSHB, FSHR, FZD4, GATA3, GATA4,
GATA6, GH, HYAL3, INHBA, IRX5, KIT, LEP, LHCGR, LHX1, LRP2, LRRC6, MAMLD1, NKX3-1, NPPC, NPR2, NR2F2, NR5A1, NRIP1, NUP107, PKD1, QSOX2, RARA, SALL1, SIX5, SLIT2,
SLIT3, SOX9, SRD5A2, STRA6, TBX3, TFAP2C, TGFB1, TGFB2, WT1
